Organism: Homo sapiens
Source: GeneSigDB
Tissue: Stem Cell
Study organism: Human
Platform: Custom cDNA Array
Source paper: PMID 19224407, Table11

Genes (20):
- APOD (apolipoprotein D)
- CASK (calcium/calmodulin dependent serine protein kinase)
- COL10A1 (collagen type X alpha 1 chain)
- CTNNB1 (catenin beta 1)
- DBP (D-box binding PAR bZIP transcription factor)
- DPT (dermatopontin)
- EPHA4 (EPH receptor A4)
- FABP4 (fatty acid binding protein 4)
- FKBP5 (FKBP prolyl isomerase 5)
- HRH1 (histamine receptor H1)
- KLF4 (KLF transcription factor 4)
- LPL (lipoprotein lipase)
- NEGR1 (neuronal growth regulator 1)
- NR4A2 (nuclear receptor subfamily 4 group A member 2)
- OMD (osteomodulin)
- PDK4 (pyruvate dehydrogenase kinase 4)
- SNCAIP (synuclein alpha interacting protein)
- SOCS2 (suppressor of cytokine signaling 2)
- SORT1 (sortilin 1)
- ZNF331 (zinc finger protein 331)

Signature: StemCell_Menicanin09_37genes
Table 1 Highly expressed genes indentified in MSCs during differentiation
